Relations of Homo sapiens ARHGEF2 in MSigDB transcription factor motif sets, through Pathway Commons

ARHGEF2 has its expression controlled by CBFA2T2; CBFA2T3; ETS2; FOXA1; FOXF2; FOXJ1; FOXQ1; GATA4; GFI1; HNF4A; HOXA4; JUN; LEF1; MAZ; MYOD1; PAX4; REL; RELA; REPIN1; RUNX1; TAL1; TCF12; TCF3; TFAP4; VDR.
ARHGEF2 has its expression controlled by VSX1.